Organism: Escherichia coli K-12
Source: Gene Ontology annotations
Aspect: molecular function
Evidence codes: IBA biological aspect of ancestor; IDA direct assay

Genes annotated directly (2):
- rbn (ribonuclease BN): enables, IDA PMID:20489203; IBA
- rnpA (RNase P protein component): enables, IBA

GO term: 3'-tRNA processing endoribonuclease activity
Catalysis of the endonucleolytic cleavage of RNA, removing extra 3' nucleotides from tRNA precursor, generating 3' termini of tRNAs. A 3'-hydroxy group is left at the tRNA terminus and a 5'-phosphoryl group is left at the trailer molecule.
Identifier: GO:0042781
Synonyms: 3' tRNA processing endoribonuclease activity; 3' tRNase activity; tRNA 3' endonuclease activity
Parent terms: is a tRNA-specific ribonuclease activity; is a RNA endonuclease activity producing 5'-phosphomonoesters, hydrolytic mechanism
